Organism: Homo sapiens
Source: Enrichr library Panther 2016
Set type: genes taking part in a curated pathway
Resource: http://www.pantherdb.org/pathway/

Genes (124):
PRODH2, ACTG1, DYNC1I2, RAC1, GRIN3A, ARF6, CLTB, BDNF, GRIN2A, DYNLL2, DNAH3, ACTA1, TUBB6, APAF1, ARF5, TUBB, CAPN1, GRIN2D, CYC1, DNAH8, TP53I3, DYNC2H1, VAT1L, ARL4C, RHOJ,
WASL, RAC2, GAPDH, AKT1, CAPN5, ARF1, KALRN, CAPN9, IFT57, DYNC1LI1, TP73, ACTR2, DYNLL1, CASP3, AP2A1, RHOG, GRIK3, SIN3B, ARL4D, ACTA2, GRIK5, CAPNS1, BAX, MAP2K4, OPTN,
TAF4, PACSIN1, SP1, TUBB3, CAPN7, MAP3K10, CAPN11, HIP1, CAPN3, GRIK1, ACTG2, DCTN1, ARPC1B, DNAI2, GRIK2, RHOQ, MAP2K7, ACTB, JUN, ARPC5L, GRIN2B, RAB8A, HIP1R, TP53, EP300,
SIN3A, CREBBP, ARPC1A, TUBB4B, TUBB2A, NCOR2, DNAH5, ARPC5, VAT1, ACTBL2, AP2A2, DYNC1I1, NCOR1, MAPK9, TBP, FOS, TUBB1, ARL1, TUBB4A, PRODH, DLG4, CASP8, CAPN6, GRIN1, AKT3,
ARF4, CAPN10, GRIK4, GRIN2C, CAPN12, SYNJ1, AKT2, DYNC1H1, DNAH7, CAPNS2, ARF3, ARL4A, CRYZ, TP63, ARFIP2, HAP1, TUBB8, ACTC1, DNAL4, DYNC1LI2, TUBB2B, HTT, SH3GL3, CAPN2

Gene set: Huntington disease Homo sapiens P00029
